Gene set: CL11
Species: Homo sapiens
Database: Harmonizome dataset DepMap CRISPR Gene Dependency
Description: Colon Adenocarcinoma cell line (Cancer Dependency Map)
Link: https://depmap.org/portal/cell_line/ACH-000249
Set type: cell line
Association: gene-cell line associations by sensitivity of cell line to gene knockdown
Measurement: relative cell proliferation

Genes (1017):
TMEM168, BCL7B, AK5, ZNF234, ZNF670, SERPINI2, ZCCHC18, GIMAP7, ZNF23, ZNF30, GPR160, CYP2A7, SLC1A1, ZNF534, ULK4, ZNF354A, PDIK1L, DNAJB4, RWDD1, DCDC1, PDK1, GFRAL, SPMIP2, MMAB, CCDC169,
FILIP1L, DEFB128, SKAP2, ZNF813, GHRHR, RNASE12, TMEM33, IL9, GNB4, CPA3, RDH16, ACAT2, CHRNB3, REXO5, PDE1A, IFIT5, OCIAD1, ZNF233, NIPA1, SMAP1, GPR85, TRIM10, CYP2C18, GOLPH3L, ZNF737,
RLIG1, AKT1S1, ZNF527, C1GALT1C1, IFT70B, CMTM2, PNLIP, FCER1A, NEK4, SESN1, ZNF519, ZNF664, MDH1, BTLA, USP29, SLC1A4, OMD, PHF10, GNA14, TCN2, CD2AP, SLC10A6, SMIM19, MBOAT1, SPTSSB,
ESCO1, PLCL1, ZNF99, NMI, ZNF669, SBF1, ZNF439, EMCN, CA4, CHPT1, SLA2, PIP4P2, GCNT3, CISD2, STAM2, RO60, ZUP1, SLC61A1, DEFB118, TAS2R39, TUBAL3, HOOK1, CDNF, RHBDD1, CFAP299,
MS4A4A, ZNF624, GK2, IFNGR1, CYP26B1, TCEAL2, OTUD4, TOGARAM2, PFN2, TCEANC2, RNASE8, TMIGD2, NCEH1, DHRS7, POPDC2, ACSM1, SH3D19, CRHBP, MROH2B, CNR1, KDELR3, DNAJA4, TPTE2, COL11A2, INSL5,
ADCY5, PATE2, CSGALNACT2, TEX11, AASS, UBE2Q2, MLIP, KATNBL1, TTPAL, ASAH1, GFRA2, PIH1D1, BMX, GULP1, ZFP3, C5orf34, SLC15A1, TMC1, IL17F, ALKBH2, CYP2C8, BTN3A2, KRTAP5-2, IFNAR1, KIFC3,
APOL2, UGT1A10, TSPAN6, PCDHA3, IL11RA, ANGPTL3, APOA1, SCGB3A2, SUCNR1, FKBP14, LRRC18, C1orf94, TRMT11, MATCAP2, CD300LD, MNDA, NME5, MAS1L, ZNF267, ZNF711, EIF2A, CHRM5, PCDHA12, EDC3, IFIT1,
SAV1, KRTAP19-6, PAG1, TCERG1L, TMEFF2, ZNF93, CFHR5, SULT2B1, GIP, NAALAD2, ZNF770, ZDHHC13, JHY, PTPRO, CILP, CSN3, LRP2, RIPPLY1, MYO16, FBXO38, TBX19, SLC12A5, C11orf87, MICU3, SLC17A8,
MOB1B, PACSIN1, INO80C, PLB1, CCNE2, MS4A6E, GEN1, DAPP1, PYGB, TMEM87B, RCBTB2, CREB3L3, ENTPD7, TRPV5, BICC1, SGPL1, FCER2, ZNF354C, DEFB125, C19orf67, AMZ2, APCS, PLLP, GABRR1, PRSS22,
FAM117B, DNAJC6, REXO1, TCEAL4, ZNF681, HMGN4, ACAT1, OPRM1, TRAT1, CCDC91, PLD4, PDE11A, MAEL, PTRH2, GPR19, FLRT2, OGFOD2, CD84, KLHDC2, ADH6, DIABLO, TTC34, ANGPTL8, C12orf71, LGR5,
ZNF362, ELK4, MUL1, IL22RA2, H2BW1, ZNF2, FAM81B, CD14, ADGRG4, CAMP, ZNF69, CEBPE, HSPB3, C1QTNF7, IDE, SERHL2, RNF212, DCAF16, RBMS3, SPOPL, RPGRIP1L, TMEM167B, DRD3, ZNF484, DNAJC5B,
EDDM3A, CELF1, ZDHHC4, ITIH1, GPC4, ZNF441, TEX46, TPP2, SCAMP2, CETN3, CDK8, NPFF, WDR53, ATXN7L2, LYRM7, MIOX, ZNF382, PTGS2, ADAM32, CD58, SLC46A3, GPR82, RAB38, CLCNKA, ZNF396,
ZNF248, CASP9, RHEBL1, RAB41, FCRL1, SIGLECL1, LRRC32, HTR1A, LRRC2, RFPL1, PCBD2, CMTR2, KCTD19, GPR87, ABHD12B, ZNF665, VTA1, SLC25A12, CFTR, LYPLAL1, ELOVL4, DUSP14, FAM204A, GNAO1, XPO4,
MGA, MIF, GCSAM, TNFSF18, ENTPD2, CASTOR2, KCNV2, ERLIN1, OSBPL9, PLAC1, DCTPP1, COXFA4L2, PFKFB2, B2M, EIF2D, B3GALT1, AACS, DDIAS, CTNNA2, IQUB, KSR1, ZFP1, TREM1, SPINK9, MOSMO,
GJA10, AKAP19, CPA1, CCNF, RALGPS1, AKAIN1, TPGS2, IL19, PDP2, DNAJC2, CD27, FAM78B, FAM178B, FOXD2, GLUD2, TRIM77, MKS1, ZNF644, MCAM, ALMS1, KBTBD3, SELENOK, PCSK2, FGB, CKM,
ODF2L, TECRL, ERI2, GALNT4, NDUFS4, SLC43A3, GNG12, CCDC25, SP140, C8orf82, PIK3CB, PCYOX1L, IL3, PARM1, ABHD4, FABP6, ADCY2, LMCD1, C5orf15, TGM5, ZDHHC8, LRIT2, PLK3, CCRL2, ZNF169,
DEPDC4, PDCD1LG2, ZNF564, C18orf32, RNF121, ZBTB41, TMEM89, PLCD1, RHOG, MCTP1, LILRA5, RAPGEF6, SFTPB, PHKA1, CNOT6L, KLK6, INVS, SLC10A5, TAFA4, SUN1, IL13RA1, GPR52, DPH7, CCDC50, ZNF620,
ARL3, FAM177A1, PRPH2, PUM1, CRHR1, RNASE3, ATF5, NEFM, MAP3K9, LRRC73, PCBP4, TRAM1L1, HHLA2, C6orf52, ACRBP, PPP2R3A, PCYT1B, EMC9, ZNF45, ERLN, ADA2, FBLN5, ZNF528, BGLAP, SYNDIG1L,
FAM114A2, CFAP61, HGF, NINJ1, C20orf141, KRTAP12-4, ATP8A1, FBXO16, ALS2, ART4, KRTAP22-1, ZNF19, SELENOW, RIMS1, HLTF, FGF5, ZNF287, PPP1R3A, CENPU, PTTG2, KCTD6, RELT, HBS1L, CLC, SIGLEC8,
BSPRY, PARP6, GOSR1, SPHK1, ZNF691, LGSN, TTC23L, HOXA2, HMG20B, CALHM4, IFNE, SFTPC, THNSL1, RGS5, ZCCHC24, C4orf36, DNAAF5, SLC9A7, ZNF607, EEF2K, INSL4, NPHP1, TCEA1, TCP11, ZNF429,
BTG4, IFNK, ECI2, KPNA7, MRAP2, SUPT20H, CFAP65, G3BP1, DYRK4, MTERF4, RNF175, CCDC116, SCAF4, DOK2, SMARCD2, COX8A, TMEM45A, SSTR2, CAST, INIP, SMARCA1, NCOR1, RIPOR2, MYO3A, PARP11,
NANP, GPR156, RAPGEF4, ZNF300, RSPRY1, THUMPD3, KLHL32, DLL4, APBB2, IP6K1, MYO9B, GREB1, XKRX, PIGC, MAGEB1, CALHM2, BTC, PWWP3B, TMEM108, RALGAPA1, SLC30A4, RBP2, AGBL2, LHFPL1, DYDC1,
PTPRN, WFDC5, LPA, ADK, GPBP1L1, TTC28, PARP14, RPS6KA6, BRMS1L, GUCA1C, CXCL10, LMO7, HINT2, ACOT13, MTMR2, RLIM, KLF11, KIF2A, ZNF486, GNB5, CTSE, MTRF1, ACP3, POPDC3, TCEAL8,
SH3BGRL, BLM, PTPDC1, TSPAN14, FAM47A, BGN, TMEM106A, GLOD5, BBS5, MCPH1, MCCD1, HS3ST5, KRT6B, RNF170, DOCK10, TXNDC8, CNOT7, XBP1, SNURF, MAGEB17, ZP2, PODXL, CABLES1, SMAD7, LIPK,
CD109, CIDEB, CSF3, SPAG1, CLEC4A, SLC35F1, BAIAP3, NR5A1, IL5, SERPINB4, LRRC8C, ACSM3, KRTAP6-1, CACYBP, PHOX2A, SVIP, SEL1L2, SPPL2A, ERI1, MRGPRX4, FANCL, ARMC9, COLGALT2, GNAT3, CTNNB1,
RGL4, AKTIP, PIPOX, ZMAT4, KRTAP15-1, DOK7, TATDN3, WRAP53, LRRK2, CHCHD7, SDC2, CCDC146, GALNT5, GUCY2D, ZNF83, ACADM, HOXD10, PPP3R2, PAIP2B, CCNB3, BOLA3, GSK3A, HTR1D, GTSF1, TRHR,
RUSC1, CNTLN, DDO, GALNT17, MTRES1, DUS3L, C19orf81, FBXO36, CDH10, DPY19L3, MPV17, UBR2, CRLF3, ATP10D, MBOAT7, PALMD, CD86, FGFBP1, FNDC5, GPLD1, MOGS, THRAP3, IDI1, GPX6, MX2,
KYNU, ACTL7A, STMND1, XIAP, METTL18, B4GALT4, SPHKAP, MED16, GZMH, MRC2, IP6K2, TAC1, BBOX1, KCTD20, RIIAD1, CBLL2, TMEM216, PCDH20, TMCO5A, DDIT3, TFPI2, SPINT4, GPRC5B, TMEM198, IQCB1,
PLEKHH2, CNOT4, PRSS36, CLIP2, SPESP1, IGFBP5, CABS1, TULP3, GAB4, FBXO33, PSEN2, TRABD2A, CMTM5, CCP110, TMEM67, ZBTB14, SPMAP2, CAT, SSX2IP, NLK, SLIT2, NCKAP5, HCLS1, PDZK1, ANXA2,
CUX2, CXCL3, ZNF221, HSD11B1L, TENT2, LRIT3, KIF19, TTC21A, ATF2, RASSF3, PINX1, PIRT, RWDD3, ANK3, DGKZ, ZSCAN21, CFDP1, SMAD3, FPR1, ACTR5, PRKAG1, CYP4Z1, LTA, MOSPD1, C1orf54,
SMIM24, THRSP, AP2B1, ALX4, ZNF346, PTF1A, CCL11, RBM24, KRT76, KPNA2, C1orf87, DOK3, CERS5, FOXB2, ATP4B, S100A8, TAF15, GPT2, RDH13, DNMBP, DGCR2, SCIMP, ATG4C, EFCAB13, TNFRSF19,
PSG3, ORC2, TTC14, CDSN, KRT28, EHBP1, ARHGEF5, CLEC11A, MYL6B, MSANTD4, METAP1D, TEX36, RHOH, GPATCH3, SLX4IP, KATNIP, CIMIP4, DEFB113, ACSM6, TBCEL, FOS, SOS2, ATF6, SRRD, DNAJC5,
UBQLN1, ZNF560, MAML3, PSG6, RAD9B, ANKRD12, SLC7A2, PCM1, CDK14, KCTD4, WBP4, PRMT7, RIPPLY2, ZNF652, GAS7, SLC4A9, OXR1, ZFP57, ESR2, SH2D3A, PPP3CB, NOL4, PUS10, HOXB8, CASP6,
ESRRA, POM121, RD3L, NRBF2, LURAP1, CPQ, POC1B, AK1, DEFB115, SAXO1, CHRDL2, ZNF415, H2BC26, RAX2, EIF4E2, SLFN12L, VCF1, LINGO4, IFI44L, PSAT1, CCDC28B, CAVIN4, SLC25A25, PLEKHG3, ZNF547,
ZBTB8A, CHST15, KCNH7, TRIM54, SPMIP7, TLK1, CST1, NINL, RFLNA, VRK3, KRTAP5-5, SLCO2A1, TAB1, IGF2BP2, ZNF548, ACACA, MOSPD3, ZBED11, SLC19A2, SAMD8, GLP1R, TDP2, LCE6A, PCDHA10, CYP27C1,
MMD2, LALBA, MYL10, ANKRD61, ENTPD1, SYT5, ADAM2, RNASE11, OSMR, ZNF780B, MYL6, IGSF11, RNF180, ASH2L, OGN, ODF1, TTLL11, CTNNA3, STX1A, TEX47, DYNLT3, SLC66A3, CACNB4, PIP4K2B, GUCA2B,
ATP2B1, TEF, COMMD6, FABP12, BCL9L, CHRNA1, CD70, HIKESHI, DPY19L1, AVEN, GARIN6, SMS, TRAF3, ABHD18, EFCAB12, CPEB1, KCNS2, RALBP1, TST, IFT46, MRPS9, RGS1, EFCAB6, HHAT, KIF1C,
RAMP3, TMEM87A, ADGRF4, IL38, ATP11B, PCARE, CLYBL, FAM171A1, GABBR2, HNRNPD, DDX1, RER1, SLC12A4, MS4A1, ERMP1, RAB3B, DAZAP1, GPD1, GOLM2, AKR1D1, PLAC8, ZC3H6, LRRC10, MYCBP, JOSD2,
ANGPT4, ODAD2, SNRPN, ASB13, DDIT4, LRRC49, TADA2B, KAT7, YTHDF2, DCLRE1A, VPS50, C20orf173, CA7, SLC4A5, CARD18, LAMA3, POLR2M, SULT1A1, PROC, TLE2, EXD1, VPS37B, PM20D2, LDAF1, CFAP100,
ZNF891, MRPL48, MEAF6, PRXL2C, RPRD1A, KRT79, MPHOSPH8, AGMAT, FEM1A, TLCD2, SLC26A8, AZU1, SLC27A3, CETN2, COBLL1, SORBS3, KIF15, NFRKB, PACRGL, ZNF804A, YAP1, MLKL, LIPC, GRIK1, RTP5,
BLZF1, UNC119, KRTCAP2, NBPF3, AGA, PDIA2, CLDN17, CLK3, ZNF181, BPIFB3, ZGRF1, TP73, NOVA1, GDF15, GPRASP1, PDYN, IGLON5
